Organism: Bos taurus
Source: Gene Ontology annotations
Aspect: biological process
Evidence codes: IEA electronic annotation

Genes annotated directly (1):
- ABCB7 (ATP binding cassette subfamily B member 7): involved in, IEA

GO term: positive regulation of iron-sulfur cluster assembly
Any process that activates or increases the frequency, rate or extent of iron-sulfur cluster assembly.
Identifier: GO:1903331
Synonyms: positive regulation of iron-sulphur cluster assembly; up regulation of iron-sulfur cluster assembly; up regulation of iron-sulphur cluster assembly; up-regulation of iron-sulfur cluster assembly; up-regulation of iron-sulphur cluster assembly; upregulation of iron-sulfur cluster assembly
Parent terms: is a positive regulation of cellular component organization; is a regulation of iron-sulfur cluster assembly
Regulates: positively regulates iron-sulfur cluster assembly
